GO term: chloride transmembrane transport
Species: Canis lupus familiaris
Database: Gene Ontology annotations
Description: The process in which chloride is transported across a membrane.
Identifier: GO:1902476
Parent terms: is a chloride transport; is a monoatomic anion transmembrane transport
Aspect: biological process
Evidence codes: IBA biological aspect of ancestor; IEA electronic annotation; ISS sequence or structural similarity

Genes annotated directly (2):
- CFTR (CF transmembrane conductance regulator): involved in, IBA; IEA; ISS
- CLCN1 (chloride voltage-gated channel 1): involved in, ISS; IEA

Genes annotated directly: involved in, IEA (55):
UCP2, ANO1, ANO3, ANO4, A0A8I3MPJ5, ANO6, TTYH2, CLCNK, SLC6A1, SLC25A14, A0A8I3Q383, CLIC4, SLC1A4, LRRC8A, CLNS1A, SLC12A5, SLC12A4, SLC12A3, SLC12A7, TMC4, CLIC2, TTYH1, CLCN3, SLC12A6, ANO8,
CLCN2, CLCA4, CLIC6, SLC4A8, BEST1, SLC12A8, SLC12A2, LOC119870527, CLCN6, TTYH3, BSND, SLC4A3, SLC6A2, CLCN7, ANO7, CLIC3, SLC4A9, CLCC1, ANO9, CLCN5, ANO5, SLC12A9, SLC1A1, CLCA2, A0A8I3PIM9,
CLCA1, SLC12A1, SLC25A27, SLC4A2, A0A8I3NY67

Genes annotated directly: involved in, IBA (23):
BEST2, BEST3, BEST4, CELSR3, CLCN4, GABRA1, GABRA3, GABRA5, GABRB1, GABRE, GABRG1, GABRG2, GABRG3, GABRP, GABRQ, SLC26A1, SLC26A10, SLC26A11, SLC26A2, SLC26A4, SLC26A5, SLC26A7, SLC26A8

Genes annotated directly: involved in, IBA; IEA (12):
GABRB2, GABRA4, GLRA2, GLRA1, GABRB3, GLRA3, SLC26A9, GLRA4, GLRB, GABRD, GABRA2, ANO2
